GUCA1A (Homo sapiens): relations recorded in MSigDB transcription factor motif sets

GUCA1A has its expression controlled by FOXO4; POU2F1.